Organism: Mus musculus
Source: Gene Ontology annotations
Aspect: biological process
Evidence codes: IEA electronic annotation; ISO sequence orthology

Genes annotated directly (1):
- Slit2 (slit guidance ligand 2): involved in, IEA; ISO

GO term: corticospinal neuron axon guidance through spinal cord
The process in which the migration of an axon growth cone of a pyramidal cell that is part of the corticospinal tract is directed after decussation through the spinal cord in response to a combination of attractive and repulsive cues.
Identifier: GO:0021972
Synonyms: corticospinal neuron axon pathfinding through spinal cord
Parent terms: is a axon guidance; part of corticospinal neuron axon guidance
